Organism: Homo sapiens
Source: Enrichr library Human Phenotype Ontology
Set type: genes associated with a phenotype
Resource: http://www.human-phenotype-ontology.org/

Genes (9):
- ACTA1 (actin alpha 1, skeletal muscle)
- COL6A1 (collagen type VI alpha 1 chain)
- COL6A2 (collagen type VI alpha 2 chain)
- COL6A3 (collagen type VI alpha 3 chain)
- MYH7 (myosin heavy chain 7)
- NEB (nebulin)
- RYR1 (ryanodine receptor 1)
- TNNT1 (troponin T1, slow skeletal type)
- TPM2 (tropomyosin 2)

Gene list: Type 1 muscle fiber predominance (HP:0003803)
